Drugs and their targets in the Therapeutic Target Database (DSigDB)
Organism: Homo sapiens

BMS-754807: inhibitor of AKT1, AKT2, AKT3
Perifosine: inhibitor of AKT1, AKT2, AKT3; drug s of AKT1, AKT2, AKT3
CHEMBL486813: inhibitor of AKT1, AKT2, AKT3
AZD5363: drug s of AKT1, AKT2, AKT3
Uprosertib: drug s of AKT1, AKT2, AKT3
Lactoquinomycin: inhibitor of AKT1, AKT2, AKT3
akt inhibitor: drug s of AKT1, AKT2, AKT3
MK2206: inhibitor of AKT1, AKT2, AKT3; drug s of AKT1, AKT2, AKT3
TRICIRIBINE PHOSPHATE: inhibitor of AKT1, AKT2, AKT3; drug s of AKT1, AKT2, AKT3
GDC-0068: inhibitor of AKT1, AKT2, AKT3; drug s of AKT1, AKT2, AKT3
Ipatasertib: drug s of AKT1, AKT2, AKT3
GSK2110183: drug s of AKT1, AKT2, AKT3
AC1NRCOO: inhibitor of ALAD
Aminolevulinic acid: inhibitor of ALAD; drug s of ALAD
LEVULINIC ACID: inhibitor of ALAD
DELTA-AMINO VALERIC ACID: inhibitor of ALAD
5-Hydroxyvaleric acid: inhibitor of ALAD
5-Fluoro-4-oxopentanoic acid: inhibitor of ALAD
4-OXOSEBACIC ACID: inhibitor of ALAD
porphobilinogen: inhibitor of ALAD
ebselen: drug s of ALB
IODIPAMIDE: drug s of ALB
BISMUTH: drug s of ALB
Multihance: drug s of ALB
DODECYL SULFATE: drug s of ALB
CROTONALDEHYDE: inhibitor of ALDH2
AC1N4RYA: inhibitor of ALDH2
isoformononetin: inhibitor of ALDH2
succinic acid: inhibitor of ALDH5A1; drug s of ALDH5A1
10375-56-1: inhibitor of ALDH5A1; drug s of ALDH5A1
NSC292213: inhibitor of ALOX12
CHEMBL505073: inhibitor of ALOX12
CGS-23885: inhibitor of ALOX12
NSC125034: inhibitor of ALOX12
neodysidenin: inhibitor of ALOX12
CHEMBL187472: inhibitor of ALOX15B, ALOX15
Isoscopoletin: inhibitor of ALOX15B, ALOX15
igernellin: inhibitor of ALOX15B, ALOX15
halisulfate 1: inhibitor of ALOX15B, ALOX15
subersic acid: inhibitor of ALOX15B, ALOX15
